# Hodgkin's disease

Organism: Homo sapiens
Source: Enrichr library PheWeb 2019
Set type: genes mapped to variants associated with a trait
Resource: http://pheweb.sph.umich.edu/

Genes (16):
ARHGAP18, ARID3A, BTNL2, DNASE1, EFNA5, ENSG00000272781, ETV1, GABRB2, GCFC2, HMX1, KLHL1, MDGA2, MRPL19, OPN5, PRMT6, TRAP1
